Metabolism: 1CC: methionine
Caenorhabditis elegans, WormCat

Genes (5):
- ahcy-1 (Adenosylhomocysteinase)
- sams-1 (putative S-adenosylmethionine synthase 1)
- sams-3 (putative S-adenosylmethionine synthase 3)
- sams-4 (putative S-adenosylmethionine synthase 4)
- sams-5 (putative S-adenosylmethionine synthase 5)
